Gene list: synaptic vesicle transport along microtubule
Species: Homo sapiens
Database: Harmonizome dataset GO Biological Process Annotations 2023
Link: http://amigo.geneontology.org/amigo/term/GO_0099517
Set type: biological process
Association: gene-biological process associations from curated gene annotations
Measurement: association by literature curation

Genes (16):
AP3B1 AP3B2 AP3D1 AP3M1 AP3M2 AP3S1 AP3S2 BLOC1S1 BLOC1S2 BLOC1S3 BLOC1S4 BLOC1S5 BLOC1S6 DTNBP1 SNAPIN TRIM46
